Organism: Homo sapiens
Source: miEAA, GO Annotations indirect mature

microRNAs (38):
hsa-miR-623, hsa-miR-5584-3p, hsa-miR-124-5p, hsa-miR-153-5p, hsa-miR-1224-5p, hsa-miR-579-3p, hsa-miR-3928-3p, hsa-miR-6875-3p, hsa-miR-4755-5p, hsa-miR-6858-5p, hsa-miR-128-3p, hsa-miR-22-5p, hsa-miR-5692a, hsa-miR-4689, hsa-miR-3915, hsa-miR-27a-3p, hsa-miR-3681-3p, hsa-miR-127-5p, hsa-miR-216a-3p, hsa-miR-5006-3p, hsa-miR-1304-5p, hsa-miR-211-5p, hsa-miR-1250-3p, hsa-miR-148a-5p, hsa-miR-335-3p,
hsa-miR-3978, hsa-miR-6124, hsa-miR-204-5p, hsa-miR-27b-3p, hsa-miR-5696, hsa-miR-627-3p, hsa-miR-664b-3p, hsa-miR-3148, hsa-miR-502-5p, hsa-miR-4496, hsa-miR-6832-3p, hsa-miR-548c-3p, hsa-miR-141-5p

microRNA set: polysaccharide binding (GO:0030247)
